# myosin complex

Organism: Xenopus laevis
Source: Gene Ontology annotations
Aspect: cellular component
Evidence codes: IEA electronic annotation

A protein complex, formed of one or more myosin heavy chains plus associated light chains and other proteins, that functions as a molecular motor; uses the energy of ATP hydrolysis to move actin filaments or to move vesicles or other cargo on fixed actin filaments; has magnesium-ATPase activity and binds actin. Myosin classes are distinguished based on sequence features of the motor, or head, domain, but also have distinct tail regions that are believed to bind specific cargoes.

Genes annotated directly: part of, IEA (43):
myo10.2.S, cgn.S, myh11.S, myo1d.S, myo1d.L, myo5c.L, myo7a.L, myo9a.S, XB5900382.L, myo6.L, myh15.L, myo10.L, myo1c.S, myo1e.L, myh3.S, myo3a.L, myo10.S, cgnl1.L, myo5a.S, myh13.S, myo1f.S, myo6.S, myo5b.L, myo9b.S, myo19.S,
ccdc102a.S, myh1.L, myo1f.L, myh6.S, myh11.L, myh9.S, myo1e.2.L, myo1c.L, myo1e.S, myh10.S, myh6.L, myh9.L, cgnl1.S, cgn.L, myo1a.L, myo1a.S, ccdc102a.L, myo18a.L

Further genes annotated to more specific terms (1):
- limch1.L (LIM and calponin homology domains 1 L homeolog)

Identifier: GO:0016459
Parent terms: is a protein-containing complex; part of actin cytoskeleton
Child terms with annotated genes: myosin II complex (4)
